GnRH signaling pathway
Danio rerio, FishEnrichr library KEGG 2019

Set type: genes taking part in a curated pathway

Genes (123):
adcy1a, adcy1b, adcy2a, adcy2b, adcy3a, adcy5, adcy6a, adcy6b, adcy7, adcy8, adcy9, atf4a, atf4b, cacna1c, cacna1da, cacna1fb, cacna1sa, cacna1sb, calm1a, calm1b, calm2a, calm2b, calm3a, calm3b, calml4a,
camk2a, camk2b, camk2b1, camk2d1, camk2d2, camk2g1, camk2g2, cdc42, cdc42l, cdc42l2, cga, egfra, egr1, elk1, gna11a, gna11b, gna14, gna15.1, gna15.4, gnaq, gnas, gnrh2, gnrh3, gnrhr1, gnrhr2,
gnrhr4, grb2a, grb2b, hbegfa, hrasa, hrasb, itpr1a, itpr1b, itpr2, itpr3, jun, kras, lhb, map2k1, map2k2a, map2k2b, map2k4a, map2k4b, map2k6, map2k7, map3k1, map3k2, map3k3, map3k4, mapk1,
mapk10, mapk11, mapk12a, mapk12b, mapk13, mapk14a, mapk14b, mapk3, mapk7, mapk8a, mapk8b, mapk9, mmp14a, mmp14b, mmp2, nras, pla2g4aa, pla2g4ab, pla2g4f.1, pla2g4f.2, plcb2, plcb3, plcb4, pld1a, pld1b,
pld2, prkacaa, prkacab, prkacba, prkacbb, prkcaa, prkcab, prkcba, prkcbb, prkcda, prkcdb, ptk2bb, raf1a, raf1b, si:ch211-132f19.7, si:ch211-168k14.2, si:ch73-55i23.1, si:dkey-206f10.1, sos1, sos2, src, zgc:171775, zgc:55558
